# impaired short-term object recognition memory

Organism: Rattus norvegicus
Source: Rat Genome Database, Mammalian Phenotype annotations

impaired ability of short-term memory to recognize objects during the first few minutes after training

Genes whose perturbation gives this phenotype (1):
- Fmr1 (fragile X messenger ribonucleoprotein 1): PMID:38378836

Identifier: MP:0014365
Synonyms: decreased short-term recognition memory; short-term recognition memory deficit
Parent terms: is a abnormal short-term object recognition memory
